Organism: Homo sapiens
Source: Enrichr library PFOCR Pathways 2023
Set type: genes read from a pathway figure of a published paper
Resource: https://pfocr.wikipathways.org/

Genes (9):
RAC1, CDC42, EGFR, PAK2, CDH1, TAFAZZIN, LAT, APC, ERBIN

Set: PMC7164249 F1
Study: PMC7164249
